# PD218013

Organism: Homo sapiens
Source: Probes & Drugs

Targets (6):
- CA1 (carbonic anhydrase 1): biochemical pActivity 5.16
- CA4 (carbonic anhydrase 4): biochemical pActivity 6.78
- MTCA2: biochemical pActivity 5.38
- CA9 (carbonic anhydrase 9): biochemical pActivity 7.57
- CA2 (carbonic anhydrase 2): biochemical pActivity 7.3
- MTCA1: biochemical pActivity 5.9
